Organism: Mus musculus
Source: miEAA, GO Annotations indirect mature

microRNAs (19):
- mmu-miR-297b-5p
- mmu-miR-511-3p
- mmu-miR-329-3p
- mmu-miR-466i-3p
- mmu-miR-466e-5p
- mmu-miR-15a-5p
- mmu-miR-466k
- mmu-miR-1198-5p
- mmu-miR-466l-5p
- mmu-miR-125b-5p
- mmu-miR-1187
- mmu-miR-466d-5p
- mmu-miR-466a-5p
- mmu-miR-297c-5p
- mmu-miR-297a-5p
- mmu-miR-466i-5p
- mmu-miR-466p-5p
- mmu-miR-669d-5p
- mmu-miR-362-3p

microRNA set: apelin receptor signaling pathway (GO:0060183)
